Organism: Mus musculus
Source: Alliance of Genome Resources curated wild-type expression
Aspect: anatomical structure

Genes expressed here (4):
- Myf5 (myogenic factor 5): (TS15, immunohistochemistry) PMID:7929574
- Myod1 (myogenic differentiation 1): (TS17, immunohistochemistry) PMID:7929574
- Myog (myogenin): (TS17, immunohistochemistry) PMID:7929574; (TS15, immunohistochemistry) PMID:7929574
- Myf6 (myogenic factor 6): (TS17, immunohistochemistry) PMID:7929574

Structure: somite 11 dermomyotome
Identifier: EMAPA:16432
Parent terms: part of somite 11; part of trunk dermomyotome
